Organism: Gallus gallus
Source: Gene Ontology annotations
Aspect: biological process
Evidence codes: IEA electronic annotation

Genes annotated directly (1):
- CORO1B (coronin 1B): involved in, IEA

GO term: protein localization to cell leading edge
A process in which a protein is transported to, or maintained in, a location within a cell leading edge.
Identifier: GO:1902463
Synonyms: protein localisation in cell leading edge; protein localisation to cell leading edge; protein localization in cell leading edge
Parent terms: is a intracellular protein localization
